Disease: frontotemporal dementia 1
Species: Homo sapiens
Database: Alliance of Genome Resources disease annotations
Description: A frontotemporal dementia that has material basis in heterozygous mutation in the MAPT gene, which encodes microtubule-associated protein tau, on chromosome 17q21.
Identifier: DOID:0051060
Synonyms: FTD1
Parent terms: is a frontotemporal dementia
Evidence codes: IAGP association of genotype and phenotype

Associated genes (2):
- MAPT (microtubule associated protein tau): implicated, IAGP
- PSEN1 (presenilin 1): implicated, IAGP
